# positive regulation of lymphocyte proliferation

Organism: Sus scrofa
Source: Gene Ontology annotations
Aspect: biological process
Evidence codes: IEA electronic annotation

Any process that activates or increases the rate or extent of lymphocyte proliferation.

Genes annotated directly (3):
- FGF10 (fibroblast growth factor 10): involved in, IEA
- IL12A (interleukin 12A): involved in, IEA
- IL12B (interleukin 12B): involved in, IEA

Further genes annotated to more specific terms (65):
AGER AIF1 ANXA1 CCDC88B CCR2 CD1D CD24 CD276 CD28 CD320 CD38 CD3E CD40LG CD6 CD74 CD81 CLCF1 EPHB2 GPR183 HAVCR2 HHLA2 ICOSLG IGF2 IGFBP2 IL15
IL18 IL1A IL1B IL21 IL23A IL2RA IL6 IL6ST IRS2 JAK2 KDSR LEP LOC100158069 LOC110255300 LOC110258578 MEF2C MIF NCK1 NFATC2 PTPN22 PTPRC RASAL3 SASH3 SHH SLA-DMB
SLAMF1 STAT5A STAT5B TFRC TLR9 TMIGD2 TNFRSF13C TNFSF13 TNFSF9 TRAF6 TYK2 VCAM1 XCL1 ZP3 ZP4

Identifier: GO:0050671
Synonyms: up regulation of lymphocyte proliferation; up-regulation of lymphocyte proliferation; upregulation of lymphocyte proliferation
Parent terms: is a positive regulation of mononuclear cell proliferation; is a regulation of lymphocyte proliferation; is a positive regulation of lymphocyte activation
Regulates: positively regulates lymphocyte proliferation
Child terms with annotated genes: positive regulation of B cell proliferation (19); positive regulation of natural killer cell proliferation (3); positive regulation of T cell proliferation (51)
